Compound: Kinome_239
Species: Homo sapiens
Database: DSigDB
Evidence: kinase inhibitor profiling, Roche panel

Targets (14):
- CDC7 (cell division cycle 7): Ki 0.316228 nM
- CLK4 (CDC like kinase 4): Ki 1.25893 nM
- FLT3 (fms related receptor tyrosine kinase 3): Ki 3.98107 nM
- HIPK2 (homeodomain interacting protein kinase 2): Ki 10.0 nM
- DYRK1A (dual specificity tyrosine phosphorylation regulated kinase 1A): Ki 3.16228 nM
- MINK1 (misshapen like kinase 1): Ki 5.01187 nM
- CDK9 (cyclin dependent kinase 9): Ki 3.16228 nM
- CDK8 (cyclin dependent kinase 8): Ki 1.58489 nM
- CLK2 (CDC like kinase 2): Ki 3.16228 nM
- ROCK2 (Rho associated coiled-coil containing protein kinase 2): Ki 7.94328 nM
- PRKACA (protein kinase cAMP-activated catalytic subunit alpha): Ki 12.5893 nM
- CDK5 (cyclin dependent kinase 5): Ki 6.30957 nM
- ROCK1 (Rho associated coiled-coil containing protein kinase 1): Ki 3.98107 nM
- MAP4K4 (mitogen-activated protein kinase kinase kinase kinase 4): Ki 6.30957 nM
